microRNA: rno-miR-221-3p
Species: Rattus norvegicus
Database: miRDB v6.0
Method: targets predicted by MirTarget, scored from 50 to 100; a score above 80 is most likely real

Predicted targets, score 80 to 90 (29):
Cdk19, Kif16b, Eif3j, Ppp3r1, Tle3, Atosa, Paip1, Rab1a, Ddit4, Pttg1ip, Fos, Zfp36l2, Rhoal1, Galnt18, Prkaa1, Hey2, Btg2, Dmrt3, Gnb3, Chsy1, Ing2, Sema6d, Clec7a, Rsbn1l, Arf4,
Bicdl1, Rnps1, Zfp385a, Fmr1

Predicted targets, score 90 to 100 (18):
Cdkn1b, Mylip, Atpaf1, Wdr47, Mrap, Smarca5, Hipk1, Mier3, Tyw5, Fermt2, Rfx7, Gab1, Mapk6, Dcun1d4, Megf9, Hectd2, St6galnac3, Rbm24
